Regulator: Tcf12 (transcription factor 12)
Species: Mus musculus
Database: RegNetwork

Targets (19):
Ep300, Twist1, Tcf3, Chd4, Tcf4, Atoh1, Myod1, Hand2, Hand1, Id4, Ascl3, Tal1, Cdh1, Id2, Sox8, Id1, Tcf12, Id3, Ascl1
